Organism: Saccharomyces cerevisiae S288C
Source: Gene Ontology annotations
Aspect: molecular function
Evidence codes: IDA direct assay

Genes annotated directly (2):
- MLH2 (mismatch repair protein MLH2): contributes to, IDA PMID:28051769
- SAW1 (DNA-binding protein SAW1): enables, IDA PMID:23299942

GO term: bubble DNA binding
Binding to DNA segment that contains a bubble. A bubble occurs when DNA contains a region of unpaired, single-stranded DNA flanked on both sides by regions of paired, double-stranded DNA.
Identifier: GO:0000405
Parent terms: is a DNA secondary structure binding
